Organism: Bos taurus
Source: Gene Ontology annotations
Aspect: molecular function
Evidence codes: IEA electronic annotation; ISS sequence or structural similarity

Genes annotated directly (2):
- TBXAS1 (thromboxane A synthase 1): enables, ISS; IEA
- PTGES2 (prostaglandin E synthase 2): enables, ISS; IEA

GO term: 12-hydroxyheptadecatrienoic acid synthase activity
Catalysis of the reaction: prostaglandin H2 = 12-hydroxyheptadecatrienoic acid (HHT) + malonaldehyde (MDA).
Identifier: GO:0036134
Parent terms: is a oxidoreductase activity, acting on the CH-CH group of donors, NAD or NADP as acceptor
